Organism: Homo sapiens
Source: TransmiR v3, ChIP-seq

Level 1: binding at a predicted promoter (12):
- hsa-mir-9898
- hsa-mir-10396a
- hsa-mir-4498
- hsa-mir-3648-2
- hsa-mir-5188
- hsa-mir-5087
- hsa-mir-6757
- hsa-mir-12136
- hsa-mir-4304
- hsa-mir-3193
- hsa-mir-219a-1
- hsa-mir-3143

Level 2: binding at a promoter supported by high-throughput data (12):
hsa-mir-1539, hsa-mir-1914, hsa-mir-324, hsa-mir-4457, hsa-mir-4489, hsa-mir-4512, hsa-mir-5695, hsa-mir-647, hsa-mir-6719, hsa-mir-6797, hsa-mir-6836, hsa-mir-937

Transcription factor: WDR33 (WD repeat domain 33)
